Organism: Homo sapiens
Source: Enrichr library DepMap CRISPR GeneDependency CellLines 2023
Set type: genes whose CRISPR knockout reduces the fitness of a cancer cell line
Resource: https://depmap.org/

Genes (465):
TUBD1, LENG1, ZNF468, UBIAD1, SLC26A11, WRAP73, IDH3A, SLC39A9, MDM4, PIK3CB, CNN2, COA7, TSPYL5, KATNB1, DPM2, FANCM, OR51I2, ATRX, NCOA4, DDI2, MRPL14, RFC1, HAPSTR1, HIGD2A, MARK2,
RARS2, COX6B1, WWTR1, MRPL18, ZFHX4, SPTLC2, PIAS4, NSMCE4A, COP1, MRPL50, AURKAIP1, NXT1, FAAP20, UQCRB, STK11, MRPS15, STX4, CUL2, ZNF511, DDX1, NSUN4, CDH2, NDUFB4, UNC50, C1D,
MRE11, ZNF236, MIMS1, TRNAU1AP, BRWD1, C17orf58, ILK, C19orf25, BARD1, MRPL58, CEP295, CA5A, HSD17B10, LRRC37A3, ARHGAP29, ARMC5, PSTK, TUBE1, RBSN, GET1, WAC, TMCO6, NDUFS7, EDEM3, USP1,
TAF3, AMY2A, WDR26, MRPL46, DOT1L, EARS2, SUZ12, CCS, FARS2, RMI2, ARF1, RPRD1B, PGM3, CIRSR, PAN2, SET, STRIP1, ARPC2, SCG5, AGBL4, MRPS17, AGAP9, TAF4, MAEA, UBA5,
FERMT2, GOLGA8N, PARD6B, PSME3, RABIF, POLE3, SMAGP, ZNF273, MRPL44, CENPF, C1QBP, CACYBP, TSFM, YEATS2, OR6C6, CYC1, IFNA21, DSCC1, DROSHA, NGLY1, KCNJ9, GLRX5, SNRNP48, NDUFAF3, CEP43,
EZH2, MRPL17, PRDM10, SP2, KMT2D, IPO5, EXOC2, NONO, OXSM, ECSIT, MRPS18B, ZNF593, OR4D9, ELOF1, MTFMT, CSH2, MON2, CCDC137, MRPS7, STXBP3, OGA, NSMCE2, SLC25A28, PTK2, C18ORF21,
KRTAP5-1, NDUFAF4, ATXN7L3, UFL1, VPS53, XYLT2, RTRAF, COX11, ALG12, SRRM2, SRC, VPS37C, OR8A1, OST4, LSM14A, LCE1B, KCTD10, ITGAV, SCYL1, COG4, MRPL47, COG2, MRPL28, THAP5, TOMM70,
TM9SF3, GATB, SAP130, VEZF1, YTHDF2, PPM1D, NAF1, COG6, TNS3, PNKP, EMC4, GPATCH1, MTA2, SDHAF2, INTS15, NDUFB11, GFM1, RBIS, AKIRIN1, PDSS2, FANCE, HMGN1, CCDC12, CHTF8, MRPL22,
ZFP36L1, PSMG1, SEPSECS, TPRKB, POLG2, DNAJB6, NFRKB, SLC25A41, ERCC6L, NDUFA1, MRPS9, TADA2A, ATXN10, WAPL, POT1, SLC25A26, H1-2, ARHGEF7, CASC3, TRIO, PTPN1, NDUFA9, ATP5PO, QRSL1, H4C9,
CAMLG, SLC25A38, CWC25, BRCA1, TMSB10, SSBP3, GET4, MEAF6, COA6, SPTSSA, ALG10B, LUC7L2, HAPLN2, RANBP1, WDR48, MYRF, TAF1D, METTL17, E2F3, TRAPPC2L, SLC4A5, MRPS26, CMC1, VCL, POC1A,
PNISR, ELAVL1, MRPL54, KNTC1, GMNN, PXN, CTBP2, POLR1G, AARS2, BCAR1, PARS2, RPP25L, TSEN34, DDX31, MBTD1, XRCC1, METTL15, HCCS, RNASEH2A, CDIN1, RICTOR, EXOC8, PARP1, RAB10, STAMBP,
SFTA2, TDP2, MDM2, SEPHS2, COX6C, HIF1AN, DHX30, CNOT2, RNASEH2C, UFM1, NDUFV1, MRPS27, RNF25, NFE2L3, MRPL16, PTBP1, RPUSD4, MRPS2, NDUFA13, MTRF1L, PKN2, UTP14A, DAZAP1, RIPK3, RANBP3,
POLG, CXCL2, STK40, CDK5RAP3, DIDO1, TRMT10C, EEFSEC, TCERG1, SEC23IP, SLC39A10, ATP5ME, MRPL11, KAT7, NDUFA6, MRPL15, HNRNPA2B1, AHCYL1, DLGAP5, COG7, DICER1, RTTN, UFC1, COA3, CARD10, EIF5B,
MRPS35, SURF4, MRPS6, VPS54, LARS2, MCMBP, CEP135, NSRP1, HNF1B, PPP2R2A, CHTF18, NDUFB6, NFE2L1, TLN1, NDUFA8, LDLR, TACC3, MRPL24, KHDRBS1, NDUFC1, H2AC7, DARS2, DHX35, F11R, BRD1,
UBE2H, UBE2S, UQCC3, POLE4, COQ2, BRAP, BRAT1, H2BC3, ADNP, ITGB3, LIAS, NDUFS1, NUBPL, PARD3, C2CD4A, NDUFA10, PRKCI, MRPL9, RAC3, FRG2C, MRPL12, PAX8, CD2BP2, TP53BP2, TAF13,
ZC3H13, MRM2, PRORP, ADRM1, TEDC2, TWNK, ZFAND5, HNRNPA1, C9orf78, NDUFB8, HSPA14, BRD2, CENPQ, XRCC2, NDUFS2, PDE12, NDUFV2, JMJD6, UBAP2L, CDK6, MCPH1, MRPL20, ORC3, FAAP24, RAB1A,
CEP152, AIFM1, INS, KLF16, MRPS31, CCND3, ABHD17A, NFYA, INTS14, ICE2, POLR3D, USP42, SLIRP, LRRC37B, NDUFA2, HUS1, HSF1, COX5B, VPS16, RNF41, PC, CHCHD5, COA5, VPS52, BCS1L,
DET1, OR1E2, CARS2, ANKRD11, MEMO1, SLC4A7, TRAPPC13, POU2F1, GNB2, MRPS28, TEDC1, COIL, PRPF39, MRPS25, DLG5, EED, WDR73, COX4I1, PDSS1, PTCD1, PRDX1, TRUB2, FANCA, LEMD2, PAK2,
DMAC1, SETD5, MKRN1, RELA, DRAP1, PCM1, C12orf56, KDSR, DLD, CSK, SPICE1, INHBE, ZNF622, ARHGEF5, ATP5MG

Gene set: SLR 23
